# chloride channel activity

Organism: Saccharomyces cerevisiae S288C
Source: Gene Ontology annotations
Aspect: molecular function
Evidence codes: IDA direct assay

Enables the energy-independent facilitated diffusion of a chloride ion through a transmembrane aqueous pore or channel.

Genes annotated directly (1):
- YCR023C (uncharacterized protein): enables, IDA PMID:34910516

Further genes annotated to more specific terms (1):
- GEF1 (Gef1p)

Identifier: GO:0005254
Parent terms: is a monoatomic anion channel activity; is a chloride transmembrane transporter activity
Child terms with annotated genes: voltage-gated chloride channel activity (1)
